Organism: Homo sapiens
Source: Rat Genome Database disease ontology annotations
Evidence codes: EXP inferred from experiment; HEP high-throughput expression pattern; IAGP association of genotype and phenotype; IDA direct assay; IEA electronic annotation; IEP expression pattern; IGI genetic interaction; IMP mutant phenotype; ISO sequence orthology; ISS sequence or structural similarity

Genes annotated directly (106):
- ADRB1 (adrenoceptor beta 1): IEP PMID:20203292
- ADRB2 (adrenoceptor beta 2): IAGP PMID:17502834; IEP PMID:20203292
- ADRB3 (adrenoceptor beta 3): IEP PMID:20203292
- AGER (advanced glycosylation end-product specific receptor): IEP PMID:24127697 | severity, IAGP PMID:21993476
- BGLAP (bone gamma-carboxyglutamate protein): IEP PMID:16622660
- C1QB (complement C1q B chain): IAGP from ClinVar PMID:25741868
- C5 (complement C5): severity, IEP PMID:3540828
- CCL11 (C-C motif chemokine ligand 11): IEP PMID:17999785
- CCL17 (C-C motif chemokine ligand 17): IEP PMID:18026571
- CCL2 (C-C motif chemokine ligand 2): IEP PMID:20438838
- CCL4 (C-C motif chemokine ligand 4): IEP PMID:19386685; IEP PMID:20575639
- CCR3 (C-C motif chemokine receptor 3): IEP PMID:19017998
- CD14 (CD14 molecule): IEP PMID:20302606 | susceptibility, IAGP PMID:19466271
- CD40LG (CD40 ligand): IEP PMID:15102009
- CFTR (CF transmembrane conductance regulator): EXP from CTD PMID:11401894; IAGP from ClinVar; IAGP from OMIM; 345 more | disease progression, IAGP PMID:17099022 | onset, IGI PMID:28756021 | severity, IAGP PMID:11732487; IAGP PMID:1283149; IAGP PMID:1284535; 4 more
- CFTR-AS1 (CFTR antisense RNA 1): IAGP from ClinVar; IAGP from ClinVar PMID:11280952
- CHD7 (chromodomain helicase DNA binding protein 7): IAGP from ClinVar PMID:16169932
- CHIT1 (chitinase 1): IDA PMID:27056270
- CLCA1 (chloride channel accessory 1): IEP PMID:15218996
- CLCN2 (chloride voltage-gated channel 2): ISO PMID:8811102
- CSF3R (colony stimulating factor 3 receptor): IEP PMID:19293384
- CTSS (cathepsin S): IEP PMID:26185365
- CXCL1 (C-X-C motif chemokine ligand 1): IEP PMID:19597126
- CXCL9 (C-X-C motif chemokine ligand 9): IEP PMID:19597126
- CXCR3 (C-X-C motif chemokine receptor 3): IEP PMID:19017998
- CYP1A1 (cytochrome P450 family 1 subfamily A member 1): severity, IAGP PMID:14593914
- DCTN4 (dynactin subunit 4): EXP from CTD PMID:22772370
- DEFB4A (defensin beta 4A): IEP PMID:9843998
- EDN1 (endothelin 1): IEP PMID:10445603
- ENG (endoglin): EXP from CTD PMID:30806029
- FAS (Fas cell surface death receptor): severity, IAGP PMID:18685642
- FASLG (Fas ligand): IEP PMID:10567629
- FCGR2A (Fc gamma receptor IIa): EXP from CTD; IAGP from ClinVar PMID:10675363; IAGP from ClinVar PMID:25741868 | susceptibility, IAGP from OMIM
- GC (GC vitamin D binding protein): IEP PMID:6793502
- GCLC (glutamate-cysteine ligase catalytic subunit): IAGP PMID:16690975
- GSTM1 (glutathione S-transferase mu 1): IAGP PMID:24593045 | severity, IAGP PMID:10195071; IAGP PMID:23758905
- GSTM3 (glutathione S-transferase mu 3): IAGP PMID:15115915
- GSTP1 (glutathione S-transferase pi 1): IEA from GAD PMID:15118671
- GSTT1 (glutathione S-transferase theta 1): severity, IAGP PMID:23758905; IAGP PMID:24593045
- HAVCR2 (hepatitis A virus cellular receptor 2): IEP PMID:21263071
- HBB (hemoglobin subunit beta): IDA PMID:1841815
- HFE (homeostatic iron regulator): severity, IAGP PMID:30291871
- HLA-G (major histocompatibility complex, class I, G): IEP PMID:20044437
- HMOX1 (heme oxygenase 1): IEP PMID:15184199
- HSPA1A (heat shock protein family A (Hsp70) member 1A): IAGP PMID:21993476
- HSPD1 (heat shock protein family D (Hsp60) member 1): IEP PMID:8255671
- IGF1 (insulin like growth factor 1): IEP PMID:22461702
- IGFBP3 (insulin like growth factor binding protein 3): IEP PMID:15310308
- IL13 (interleukin 13): IEP PMID:15463872
- IL17A (interleukin 17A): IEP PMID:19342416; IEP PMID:21109552
- IL18 (interleukin 18): IEP PMID:20026745
- IL18BP (interleukin 18 binding protein): IEP PMID:20026745
- IL1A (interleukin 1 alpha): severity, IEP PMID:8333775
- IL1B (interleukin 1 beta): IEP PMID:10515411 | severity, IAGP PMID:19431193
- IL1RN (interleukin 1 receptor antagonist): IEP PMID:10515411; IEP PMID:12547728
- IL6 (interleukin 6): IEP PMID:16403491; IEP PMID:20438838
- IL9 (interleukin 9): IEP PMID:12782818
- IL9R (interleukin 9 receptor): IEP PMID:12782818
- INS (insulin): IEP PMID:9252906
- IRF1 (interferon regulatory factor 1): ISO PMID:10930443
- LEP (leptin): severity, IEP PMID:18353734
- LOC111674472: IAGP from ClinVar; IAGP from ClinVar PMID:10801389; IAGP from ClinVar PMID:11242048; 2 more
- LOC111674475: IAGP from ClinVar
- LTA (lymphotoxin alpha): severity, IAGP PMID:21993476
- MBL2 (mannose binding lectin 2): IAGP from ClinVar PMID:10071515 | severity, IAGP PMID:10449435; IEP PMID:16879250
- MIF (macrophage migration inhibitory factor): severity, IAGP PMID:16179637
- MIR155 (microRNA 155): IEP PMID:27689251
- MMP9 (matrix metallopeptidase 9): IEP PMID:17526676; IEP PMID:25545245
- MPO (myeloperoxidase): IDA PMID:20954832 | severity, IAGP PMID:16883063
- MUC1 (mucin 1, cell surface associated): IEP PMID:19960788
- MUC2 (mucin 2, oligomeric mucus/gel-forming): IEP PMID:9155717
- MUC5AC (mucin 5AC, oligomeric mucus/gel-forming): IEP PMID:17255563
- MUC5B (mucin 5B, oligomeric mucus/gel-forming): IEP PMID:11845304; IEP PMID:17255563
- MUC6 (mucin 6, oligomeric mucus/gel-forming (gene/pseudogene)): ISO PMID:20309575
- NDUFS1 (NADH:ubiquinone oxidoreductase core subunit S1): ISO PMID:21518732
- NOS1 (nitric oxide synthase 1): IDA PMID:11890749 | disease progression, IAGP PMID:14760158
- NOS2 (nitric oxide synthase 2): IEP PMID:16517573
- NOS3 (nitric oxide synthase 3): IAGP PMID:12406848
- PIK3CG (phosphatidylinositol-4,5-bisphosphate 3-kinase catalytic subunit gamma): IAGP from ClinVar PMID:25741868
- PLEKHG6 (pleckstrin homology and RhoGEF domain containing G6): severity, IGI PMID:16463024
- PLG (plasminogen): IAGP from ClinVar
- PPARA (peroxisome proliferator activated receptor alpha): IEP PMID:16875506
- PRSS1 (serine protease 1): ISO PMID:8625754
- PRSS2 (serine protease 2): ISO PMID:8625754
- PTGDR2 (prostaglandin D2 receptor 2): IEP PMID:18334635
- PTGS2 (prostaglandin-endoperoxide synthase 2): IAGP PMID:20720307; IEP PMID:18711055
- PTX3 (pentraxin 3): susceptibility, IAGP PMID:20927127
- SCNN1A (sodium channel epithelial 1 subunit alpha): EXP from CTD PMID:15077107 | severity, IGI PMID:16463024
- SCNN1B (sodium channel epithelial 1 subunit beta): EXP from CTD PMID:16207733; ISS from MouseDO
- SCNN1G (sodium channel epithelial 1 subunit gamma): EXP from CTD PMID:16463024
- SERPINA1 (serpin family A member 1): IAGP from ClinVar PMID:10194472
- SERPINA3 (serpin family A member 3): severity, IDA PMID:11120905
- SFTPA1 (surfactant protein A1): IEP PMID:15271694
- SFTPB (surfactant protein B): IEP PMID:17507829
- SFTPC (surfactant protein C): IEP PMID:15271694
- SFTPD (surfactant protein D): IEP PMID:18211966
- SLC6A14 (solute carrier family 6 member 14): HEP PMID:36751320; IAGP PMID:29635781 | onset, IGI PMID:28756021 | severity, IAGP PMID:35372502
- SLC9A3 (solute carrier family 9 member A3): IAGP PMID:29635781
- TGFB1 (transforming growth factor beta 1): EXP from CTD; IAGP from OMIM; IAGP from ClinVar PMID:25741868; 1 more
- TIMP1 (TIMP metallopeptidase inhibitor 1): IEP PMID:25545245
- TLR4 (toll like receptor 4): IEP PMID:20717938 | severity, ISO PMID:20522639
- TLR5 (toll like receptor 5): IEP PMID:18684966 | resistance, IAGP PMID:21068401
- TLR9 (toll like receptor 9): IAGP PMID:20837493
- TNF (tumor necrosis factor): IEP PMID:7537567 | severity, IAGP PMID:21993476
- TNFRSF1A (TNF receptor superfamily member 1A): EXP from CTD PMID:16463024 | severity, IGI PMID:16463024
- TSC2 (TSC complex subunit 2): IAGP from ClinVar PMID:25741868

Shown not to apply (3):
- GSTM1 : no association, IAGP PMID:20140303; IAGP PMID:22407040
- GSTT1 : no association, IAGP PMID:20140303; IAGP PMID:22407040
- CFTR : no association, IAGP PMID:19880712

Disease: cystic fibrosis
A syndrome that is characterized by the buildup of thick, sticky mucus that can damage many organs.
Identifier: DOID:1485
Synonyms: CF; CFM1; cystic fibrosis of pancreas; fibrocystic disease of pancreas; mucoviscidosis; pancreas fibrocystic disease
Parent terms: is a autosomal recessive disease; is a syndrome; is a pancreas disease; is a intestinal obstruction; is a lung disease; is a Infant, Newborn, Diseases
